endogenous lipid antigen binding (GO:0030883)
Homo sapiens, miEAA, GO Annotations indirect mature

microRNAs (39):
hsa-miR-937-5p, hsa-miR-6832-5p, hsa-miR-4524a-3p, hsa-miR-548x-3p, hsa-miR-1182, hsa-miR-627-5p, hsa-miR-548ae-3p, hsa-miR-548bb-3p, hsa-miR-3714, hsa-miR-3929, hsa-miR-4732-5p, hsa-miR-4477b, hsa-miR-4478, hsa-miR-8081, hsa-miR-335-5p, hsa-miR-1304-3p, hsa-miR-4423-5p, hsa-miR-548z, hsa-miR-5582-3p, hsa-miR-381-3p, hsa-miR-4781-3p, hsa-miR-548am-3p, hsa-miR-3120-3p, hsa-miR-548ac, hsa-miR-4524b-3p,
hsa-miR-548aq-3p, hsa-miR-506-3p, hsa-miR-3674, hsa-miR-5702, hsa-miR-7856-5p, hsa-miR-124-3p, hsa-miR-6501-5p, hsa-miR-548d-3p, hsa-miR-548h-3p, hsa-miR-3910, hsa-miR-548j-3p, hsa-miR-548aj-3p, hsa-miR-744-3p, hsa-miR-548ah-3p
